# hyaluronan metabolic process

Organism: Gallus gallus
Source: Gene Ontology annotations
Aspect: biological process
Evidence codes: IEA electronic annotation

The chemical reactions and pathways involving hyaluronan, the naturally occurring anionic form of hyaluronic acid. Hyaluronan is a type of non-sulfated glycosaminoglycan composed of the repeating disaccharide unit beta(1,4)-D-glucuronic acid-beta(1,3)-N-acetyl-D-glucosamine.

Genes annotated directly: involved in, IEA (7):
CEMIP, HYAL1, ITIH2, ITIH3, ITIH5, ITIH6, TNFAIP6

Further genes annotated to more specific terms (14):
ABCC5, CEMIP2, GUSB, HAS2, HAS3, HEXA, HEXB, HMMR, HYAL2, HYAL3, HYAL6, LYVE1, SPAM1, STAB2

Identifier: GO:0030212
Synonyms: hyaluronan metabolism
Parent terms: is a glycosaminoglycan metabolic process
Child terms with annotated genes: hyaluronan biosynthetic process (3); hyaluronan catabolic process (13)
